Disease: nephronophthisis 3
Species: Xenopus laevis
Database: Alliance of Genome Resources disease annotations
Description: A nephronophthisis that has material basis in homozygous or compound heterozygous mutation in the NPHP3 gene on chromosome 3q22.
Identifier: DOID:0111114
Synonyms: adolescent nephronophthisis; NPH3; NPHP3
Parent terms: is a nephronophthisis
Evidence codes: IEA electronic annotation

Associated genes (1):
- nphp3.L (nephronophthisis 3 (adolescent) L homeolog): implicated via orthology, IEA based on NPHP3 (Hsa)
